Panel: Hypercalcaemia
Species: Homo sapiens
Database: PanelApp Australia gene panels (green: diagnostic grade; amber: borderline; red: low evidence)
Description: This panel was developed and is maintained by VCGS and RMH. For all disorders associated with abnormalities in calcium metabolism the Calcium and Phosphate disorders panel is recommended. Williams syndrome is a relatively common cause of hypercalcaemia in infants and should be excluded first using chromosomal microarray (CMA).
Parent terms: is a Endocrine disorders

Genes on the panel (12):
- AP2S1 (adaptor related protein complex 2 subunit sigma 1): green, (monoallelic; Hypocalciuric hypercalcaemia, type III, MIM# 600740; MONDO:0010926) PMID:23222959 PMID:33729479
- CASR (calcium sensing receptor): green, (both monoallelic and biallelic; Hypocalciuric hypercalcaemia, type I, MIM# 145980; Hyperparathyroidism, neonatal, MIM# 239200) PMID:7916660 PMID:7726161
- CDC73 (cell division cycle 73): green, (monoallelic; Hyperparathyroidism-jaw tumour syndrome, MIM# 145001; Hyperparathyroidism, familial primary, MIM# 145000) PMID:12434154
- CDKN1B (cyclin dependent kinase inhibitor 1B): green, (monoallelic; Multiple endocrine neoplasia type 4, MEN4, OMIM #610755) PMID:24819502 PMID:17030811
- CYP24A1 (cytochrome P450 family 24 subfamily A member 1): green, (biallelic; Hypercalcaemia, infantile, 1, MIM# 143880; MONDO:0020739) PMID:21675912 PMID:22047572
- GCM2 (GCM transcription factor 2): green, (monoallelic; Hyperparathyroidism 4, OMIM #617343) PMID:27745835
- GNA11 (G protein subunit alpha 11): green, (monoallelic; Hypocalciuric hypercalcaemia, type II, MIM# 145981; MONDO:0007792) PMID:23802516 PMID:28833550
- MEN1 (menin 1): green, (monoallelic; Multiple endocrine neoplasia 1 MIM#131100) PMID:31797261 PMID:14985373
- NHERF1 (NHERF family PDZ scaffold protein 1): red, (monoallelic; Nephrolithiasis/osteoporosis, hypophosphatemic, 2, MIM# 612287) PMID:18784102
- PTH1R (parathyroid hormone 1 receptor): green, (monoallelic; Metaphyseal chondrodysplasia, Murk Jansen type, MIM# 156400; MONDO:0007982) PMID:7701349 PMID:29788189
- RET (ret proto-oncogene): green, (monoallelic; Multiple endocrine neoplasia IIA, MIM#	171400; Multiple endocrine neoplasia IIB, MIM#	162300)
- SLC34A1 (solute carrier family 34 member 1): green, (biallelic; Hypercalcaemia, infantile, 2 MIM#616963) PMID:26047794 PMID:33516786
